ARL4C
Homo sapiens, miEAA, NPInter mature

microRNAs (7):
hsa-miR-1184, hsa-miR-3065-3p, hsa-miR-4277, hsa-miR-548a-3p, hsa-miR-548f-3p, hsa-miR-582-3p, hsa-miR-654-3p
